# adult abdominal ganglion Leucokinin neuron

Organism: Drosophila melanogaster
Source: Alliance of Genome Resources curated wild-type expression

Adult neuron that expresses Leucokinin (FBgn0028418) whose cell body is located dorsally in the abdominal ganglion, with their cell bodies and neurites resembling a ladder-like appearance. From each neuron emerge two axons: one fasciculates with the abdominal nerves and the other branches toward the anterior and posterior ABLK.

Genes expressed here (6):
- abd-A (abdominal A): (adult stage, immunohistochemistry) PMID:23633511
- Dh44 (Diuretic hormone 44): (adult stage, in situ reporter) PMID:29043393; (adult stage, immunohistochemistry) PMID:29043393
- gsb (gooseberry): (adult stage, in situ reporter) PMID:23633511
- gsb-n (gooseberry-neuro): (adult stage, in situ reporter) PMID:23633511
- hkb (huckebein): (adult stage, in situ reporter) PMID:23633511
- Lk (Leucokinin): (pharate adult stage P13, in situ reporter) PMID:29043393; (pharate adult stage, in situ reporter) PMID:29043393; 35 more

Identifier: FBbt:00110054
Synonyms: adult ABLK neuron; adult Leucokinin ABLK neuron of the abdominal ganglion
Parent terms: is a abdominal neuron; is a adult efferent neuron; is a adult VNC neuron; is a adult Leucokinin neuron of the central nervous system
